Organism: Homo sapiens
Source: miEAA, miRBase Seed family mature

microRNAs (1):
hsa-miR-4740-5p

microRNA set: GGACUGA
